Cardiomyocyte, Embryonic stem cell
Homo sapiens, CellMarker 2.0

Cell Ontology: CL:0002495
Papers: Efficient and scalable purification of cardiomyocytes from human embryonic and induced pluripotent stem cells by VCAM1 surface expression. PloS one 2011 (PMID 21876760) | SIRPA is a specific cell-surface marker for isolating cardiomyocytes derived from human pluripotent stem cells. Nature biotechnology 2011 (PMID 22020386) | Efficient generation of human embryonic stem cell-derived cardiac progenitors based on tissue-specific enhanced green fluorescence protein expression. Tissue engineering. Part C, Methods 2014 (PMID 24734786)
Tissue: Embryonic stem cell
Condition: normal

Marker genes (3):
- ALCAM (activated leukocyte cell adhesion molecule): experiment (PMID 24734786)
- SIRPA (signal regulatory protein alpha): experiment (PMID 22020386, 24734786)
- VCAM1 (vascular cell adhesion molecule 1): reported as CD106; experiment (PMID 21876760, 24734786)
